Structure: muscle cell of abdominal 1 lateral oblique muscle 1
Species: Drosophila melanogaster
Database: Alliance of Genome Resources curated wild-type expression
Description: Any muscle cell (FBbt:00005074) that is part of some abdominal 1 lateral oblique muscle 1 (FBbt:00058485).
Identifier: FBbt:00000664
Synonyms: A1 LO1 cell
Parent terms: is a muscle cell of A1-7 lateral oblique muscle 1; is a abdominal 1 oblique muscle cell; part of abdominal 1 lateral oblique muscle 1

Genes expressed here (1):
- Con (Connectin): (embryonic stage, protein expression) PMID:1505024; (embryonic stage, transcript expression) PMID:1505024
